Organism: Homo sapiens
Source: CellMarker 2.0
Tissue: Stomach
Condition: Gastric Cancer

Marker genes (2):
- FCGR3A (Fc gamma receptor IIIa): experiment (PMID 32060101)
- CD14 (CD14 molecule): experiment (PMID 32060101)

Cell type: Monocyte, Stomach, Gastric Cancer
Cell Ontology: CL:0000576
Papers: Single-Cell Genomic Characterization Reveals the Cellular Reprogramming of the Gastric Tumor Microenvironment. Clinical cancer research : an official journal of the American Association for 2020 (PMID 32060101)
